Organism: Homo sapiens
Source: Enrichr library Rare Diseases GeneRIF Gene Lists
Set type: genes associated with a disease
Resource: https://www.ncbi.nlm.nih.gov/gene/about-generif

Genes (23):
ANGPTL8, ATP2A2, BFAR, BIRC5, CNR1, CSF3, CTSB, CTSL, CXCR4, E2F1, EDN1, MIR1-1, MIR1-2, MIR200C, MT2A, MYBPC3, NRG1, TLR2, TLR4, TNNT2, TRPM2, TRPV2, ZEB1

Set: Doxorubicin induced cardiomyopathy
